Organism: Homo sapiens
Source: Enrichr library Rummagene signatures
Set type: gene sets mined from supplementary tables of open-access papers
Resource: https://rummagene.com/

Labelled up (235):
ADRB1, AGER, AKT1, AKT2, AKT3, AP2M1, APAF1, AR, ARAF, ARF6, ARRB2, BAD, BCL11B, BCL3, BMPR1B, BRAF, CACNA1A, CACNA1C, CALM1, CALM2, CALM3, CAMK2A, CAMK2B, CAMK2D, CAMK2G,
CASP1, CAV1, CAV3, CCND1, CDK5, CDK5R1, CHEK2, CLTA, CLTB, CREB1, CSNK1E, CTBP1, CTBP2, CTSD, DAXX, DLG4, DNAJB1, DRD2, DUSP1, EGFR, EPHA4, EPHA8, ESR1, FABP4, FGF2,
FGFR3, FKBP1A, FKBP1C, FOSL2, FOXG1, FYN, GABRA1, GABRB2, GFAP, GNAI1, GNAI2, GNAI3, GNAO1, GNAZ, GRIA1, GRIA2, GRIN1, GRIN2A, GRIN2B, GRM1, GSK3A, GSK3B, GUCY1A2, H3-3A, H3-5,
HDAC1, HDAC3, HDAC5, HES1, HIF1A, HSP90AA1, HSP90AA4P, HSP90AB1, HSP90AB3P, HSP90B1, HSP90B2P, HSPA8, HSPB1, HTT, IGF1R, IGF2, IL13, IL4R, IL6R, IL6ST, INS, INSR, IRS1, ITGA1, ITGA5,
ITGAL, ITGAV, ITGB2, JAK2, JUN, KCNMA1, KIFAP3, KSR1, LAT, LIMK1, LOX, MAPK1, MAPK10, MAPK11, MAPK12, MAPK13, MAPK14, MAPK3, MAPK8, MAPK9, MAPT, MARCKS, MDM2, MEP1B, MYO5A,
MYOD1, NANOG, NANOGP1, NANOGP8, NCOR1, NEFH, NEFL, NEFM, NF1, NFKB2, NGEF, NOS3, NR3C1, NR3C2, NSF, NSMAF, NTRK1, OPRK1, OPRM1, PARP1, PAX5, PDPK1, PDPK2P, PDYN, PENK,
PIK3CA, PIK3CG, PIK3R1, PKN1, PLCE1, PLCL1, PLD2, POU5F1, POU5F1B, PPP1CA, PPP1CB, PPP1CC, PPP1R1A, PPP3CA, PPP3CB, PPP3CC, PPP3R1, PRKAA1, PRKACA, PRKACB, PRKAR2A, PRKCA, PRKCD, PRKCE, PRKCG,
PRKCQ, PRKCZ, PTPN1, PTPN11, RAC1, RAG2, RALBP1, RAP1GAP, RAP1GDS1, RAPGEF1, RAPGEF2, RAPGEF4, RASGRF1, RASGRP1, RASGRP2, RASGRP3, RCAN1, RCOR1, RELB, REST, RGS11, RGS4, RHEB, RHOA, RPS6KA3,
SGK1, SHC1, SIRT1, SNAP25, SOD1, SOS1, SOS2, SP1, SQSTM1, SRC, SREBF1, SSTR2, STK11, STUB1, STX1A, STXBP1, SUV39H1, TAB1, TCF3, TFCP2L1, TNF, TPTEP2-CSNK1E, TRAF6, TRAP1, TRPC5,
TSC2, TUBB, UBB, VIM, WASF1, YWHAB, YWHAE, YWHAG, YWHAH, YWHAZ

Gene set: PMC4149353-pone.0102909.s007.xlsx-Striatum PD UP-Unnamed 1
Study: PMC4149353
